Organism: Homo sapiens
Source: Rat Genome Database disease ontology annotations
Evidence codes: IAGP association of genotype and phenotype

Genes annotated directly (1):
- ESPN (espin): IAGP from ClinVar; IAGP from OMIM; IAGP from ClinVar PMID:15930085; 1 more

Disease: autosomal recessive nonsyndromic deafness 36
An autosomal recessive nonsyndromic deafness that is characterized by prelingual onset and has material basis in mutation in the ESPN gene on chromosome 1p36.
Identifier: DOID:0110494
Synonyms: autosomal recessive deafness 36; autosomal recessive deafness 36, with or without vestibular involvement; autosomal recessive deafness 36, without vestibular involvement; AUTOSOMAL RECESSIVE NONSYNDROMIC HEARING LOSS 36; DFNB36
Parent terms: is a autosomal recessive nonsyndromic deafness
